Organism: Macaca mulatta
Source: Gene Ontology annotations
Aspect: biological process
Evidence codes: IEA electronic annotation

Genes annotated directly (1):
- SETX (senataxin): involved in, IEA

Further genes annotated to more specific terms (4):
PPP1R10, WNK1, PRR3, PPP1CA

GO term: positive regulation of termination of DNA-templated transcription
Any process that increases the rate, frequency or extent of DNA-templated transcription termination, the process in which transcription is completed; the formation of phosphodiester bonds ceases, the RNA-DNA hybrid dissociates, and RNA polymerase releases the DNA.
Identifier: GO:0060566
Synonyms: positive regulation of DNA-dependent transcription, termination; positive regulation of DNA-templated transcription, termination; positive regulation of termination of DNA-dependent transcription; positive regulation of transcription termination, DNA-dependent
Parent terms: is a regulation of termination of DNA-templated transcription; is a positive regulation of protein-containing complex disassembly; is a positive regulation of DNA-templated transcription
Regulates: positively regulates DNA-templated transcription termination
Child terms with annotated genes: positive regulation of termination of RNA polymerase II transcription (5)
